Fam102b
Mus musculus, miEAA, miRTarBase mature

microRNAs (4):
mmu-miR-871-5p, mmu-miR-302c-3p, mmu-miR-149-5p, mmu-miR-1199-5p
